Transcription factor: TIGD6 (tigger transposable element derived 6)
Species: Homo sapiens
Database: ChEA3 tissue library, prostate
Content: genes co-expressed with the factor in samples of this tissue

Co-expressed genes (300):
TRMT10A, CCDC121, TIGD2, ZNF879, NME5, SERF1B, CCDC110, AGA, GDF9, ZKSCAN4, COX17, MCCC1, CFAP184, TOB2P1, ZSCAN16, MAGEF1, IFT70A, NUDT12, DNAJC19, SMN2, H3C6, LYPLAL1, SUCLG2, TBCA, C5orf15,
FECH, GTF2H2, DBI, SLC25A38, ZBED8, HSD17B4, SLC25A20, PCYOX1L, MBLAC2, MRPL1, STEAP1, GTF2H2B, C2orf76, GTF2H2C, RCHY1, REEP5, NUDT16L2P, FAM218A, BNIP1, WDR5B, PGM2, GRSF1, COPS4, AC013264.1, NAT1,
RP11-15B17.2, PDHB, OXSM, SHLD3, ATPSCKMT, HARS2, TPI1P2, TIMMDC1, CYB561D2, PRMT9, MRFAP1L1, TCAIM, FAM114A2, PCCB, NKIRAS1, GTF2E1, TREX1, IDNK, FBXO28, RPL15, PLPP6, UQCC5, ACTR8, TRAM1L1, ARV1,
ASTE1, TRIM23, MGST2, ATP6V1E2, UQCRQ, CSPG5, FBXL17, TIGD4, ELP6, RABL3, HPF1, KRT8P12, DDO, RDH14, HMGB3P22, LARS2, FAM53A, FOXD4L1, DPY30, TXNRD3, ANAPC13, RPL14, MRFAP1, GTF3C6, PTRHD1,
SLC9A2, ENOPH1, LYPD8, BBS7, EIF4EBP3, ATPAF1, RPLP1P6, PTCD2, LNP1, AGGF1, UFSP1, TEX264, RIOX2, HAX1, DYNC1LI1, ACY1, ZNF658, SMIM20, RAB4A, RAB10, BTD, XTBD1, ORC5, DCTN4, CCDC51,
THUMPD3, PDCL3, HTR2C, NDUFB4, RBM45, KLHL12, TSPYL1, AC009237.8, KRTCAP3, MED7, SYCE3, UBE2E2, C6orf52, DTWD2, LANCL2, SERP1, NDUFAF4, TMCO1, RPL32, LDAH, NCBP2AS2, RP11-341B24.3, TTC23L, ELMOD2, MACIR,
PRDX6, GGPS1, TCTA, RPL24, RP11-723O4.6, MSL3B, RP11-177C12.1, ECI2, OCIAD1, C11orf71, MRPS9, NKX3-2, ZMAT2, EEFSEC, RPL9P8, THAP9, LTAP1, NCAM2, ABHD14A-ACY1, TAF7, MLH1, SEC23B, FAM162A, NOA1, RPL26L1,
AC009237.11, TRMT1L, PARL, RPF1, ALOX15, CCDC71, PEX19, IRX2-DT, IK, ZNF300, MRPL24, MRPS27, ZNF658B, TTC1, ACAD9, NPRL2, SNX4, STYXL2, MPC2, RPL29, ZNF425, KLHDC9, COQ2, TRMT61B, RNF14,
LTC4S, GUSBP9, SMPD2, THOC7, RPS23, CNDP2, ABHD10, PEX12, SRP19, CAAP1, PYM1, NVL, EID1, IDH1, IFT70B, BTF3, ZNF582, RPS7, NUDT16, THNSL2, JAKMIP1, MOCS2, FAIM, G3BP2, HACL1,
ABCA11P, TSNAX, ZSCAN12, CAMK2N2, MAGEA6, ATP5ME, SPRTN, RGS9BP, TRMT10C, TUSC2, GFM1, ALDH9A1, UFL1, POC5, CLGN, SRPRB, PARK7, CDRT15P10, SDE2, PDHX, GFM2, SLC34A1, SEPSECS, RP11-163O19.8, RP11-111K18.1,
RNF187, CCNG1, SSB, COPG1, MTARC1, RIOK2, MB, BLOC1S4, RPS3AP5, RPL34, SPCS1, SETD7, CBX8, ARL6IP5, CREB3L4, MICU3, OLA1, LSM3, CFAP263, RARS1, GUSBP4, HESX1, MAGEA2B, CCDC126, MME,
DGKQ, TRIM61, ZNF300P1, TMA7, IMPDH2, BABAM2, SAYSD1, SMN1, ABCB6, GPRASP2, MTARC2, FAF2, GSC, UBA3, IL38, PLGRKT, NDUFC1, CEP70, MON1A, ATP5IF1, SPINK8, THNSL1, APEH, C1orf53, AASDH
